# Isoprene biosynthesis

Organism: Homo sapiens
Source: Human Protein Atlas

Genes (7):
COQ2, FDPS, GGPS1, IDI1, IDI2, PDSS1, PDSS2
